Organism: Homo sapiens
Source: Enrichr library Rummagene signatures
Set type: gene sets mined from supplementary tables of open-access papers
Resource: https://rummagene.com/

Labelled up (82):
CARMIL2, FGD2, FRMD5, GAS1, GPR19, GRM4, HSF4, IFI27, IFI27L1, IFI27L2, KCNJ11, KIF1A, KIF5A, KLHL24, LRRC10B, LYG2, MAP6, MAPK8IP2, MEIS3, MEIS3P1, MEIS3P2, MIS18A, MLXIPL, NIPAL1, NOVA1,
NPAS3, NR6A1, NRG3, OSBPL1A, OSGIN1, PDCL3, PDXK, PF4, PF4V1, PHF1, PKD1, PNPLA7, PODXL2, PPFIA3, PRKD1, PSD, RAB26, RAB38, RAP1GAP2, RGS11, RGS9, RIC3, RIMBP2, RUFY3, SAA1,
SAA2, SCHIP1, SGSM1, SLC12A5, SLC25A5, SLC7A4, SLC8A2, SNCG, SOBP, SOX4, STMN3, SV2A, SYT16, TMEM175, TMEM63C, TMOD1, TNF, TNK2, TSPAN2, TTPA, TXK, UMPS, USP2, VEGFB, VTA1,
VWA5B2, VWC2L, XYLT2, ZFYVE21, ZKSCAN3, ZKSCAN4, ZNF394

Gene set: PMC6547541-13059 2019 1713 MOESM2 ESM.xlsx-Clo UP-Unnamed 20
Study: PMC6547541
